Organism: Mus musculus
Source: Mouse Genome Informatics, Mammalian Phenotype annotations of single-gene genotypes

Genes whose perturbation gives this phenotype (6):
- Men1 (multiple endocrine neoplasia 1): Men1<tm1Zqw>/Men1<+> PMID:12819299
- Prlr (prolactin receptor): Prlr<tm1Cnp>/Prlr<tm1Cnp> PMID:16166330
- Pten (phosphatase and tensin homolog): Pten<tm1Rps>/Pten<+> PMID:9990064
- Rgsc1033: Rgsc1033/Rgsc1033<+>
- Sptbn1 (spectrin beta, non-erythrocytic 1): Sptbn1<tm1Mish>/Sptbn1<+> PMID:20739274
- Thrb (thyroid hormone receptor beta): Thrb<tm1Df>/Thrb<tm1.1Syc> PMID:15231697; Thrb<tm1.1Syc>/Thrb<tm1.1Syc> PMID:15231697

Further genes annotated to more specific terms (1):
Rb1

Phenotype: increased thyroid carcinoma incidence
greater than the expected number of a malignant epithelial neoplasms of the thyroid gland, occurring in a specific population in a given time period
Identifier: MP:0010346
Parent terms: is a increased carcinoma incidence; is a increased thyroid tumor incidence
Child terms with annotated genes: increased thyroid C-cell carcinoma incidence (1)
